# Decreased Leukocyte Cell Number (MP:0000221)

Organism: Mus musculus
Source: Enrichr library KOMP2 Mouse Phenotypes 2022
Set type: genes associated with a phenotype
Resource: https://www.mousephenotype.org/

Genes (121):
Kif13b, Snx15, Hira, Erg, Fgd3, Spns2, Setd1a, Pkn1, Abcc5, Got1, Brd7, Arhgap30, Trim37, Synpo2, C1ql3, Abtb2, Akap11, Chst12, Isy1, Wdr37, Slu7, Mbd5, Cyp19a1, Eftud2, Asb7,
Prss56, Magix, Specc1l, Duoxa2, Lepr, Opn3, Ccdc166, Myo6, Six1, Mag, Traf3ip3, Tex2, Fbxo7, Tbc1d4, Egfr, Vkorc1l1, Irf5, Pou2af1, Mypn, Slc35f1, Uevld, Ube2j2, Cdh23, Ogn, Hnrnpd,
Mtx2, Ric1, Prss53, Itgae, Adgrb1, Setx, Clcf1, Parg, Prkdc, Usp5, Med20, Shisa6, Ubtf, Cyp27b1, Aldoa, Ccdc83, Lrrk1, Elmod1, Xbp1, Naa35, Aqp11, Zfand3, Atp11c, Cibar1, Rxfp4,
Ipp, Lyn, Fabp1, Wdr59, Aurka, Mfsd1, Klf16, Myh1, Cdk5rap2, Sfxn4, Tex29, Msn, Upf3b, Mapre3, Secisbp2, Neurl4, Capza1, Epc1, Pold4, Cd74, Nsl1, Bahd1, Pax5, Grsf1, Fgf10,
Btf3, Cntfr, Med18, Esr2, Vps13b, Phactr1, Blnk, Sap130, Ncf2, Pla2g2d, Farsa, Neurl2, Ccdc88b, Trmt2a, Slc75a1, Myo3b, Adgrf5, Ikzf3, Kmt2d, Mysm1, Patl2
